GO term: negative regulation of Rho protein signal transduction
Species: Sus scrofa
Database: Gene Ontology annotations
Description: Any process that stops, prevents, or reduces the frequency, rate or extent of Rho protein signal transduction.
Identifier: GO:0035024
Synonyms: down regulation of Rho protein signal transduction; down-regulation of Rho protein signal transduction; downregulation of Rho protein signal transduction
Parent terms: is a regulation of Rho protein signal transduction; is a negative regulation of small GTPase mediated signal transduction
Regulates: negatively regulates Rho protein signal transduction
Aspect: biological process
Evidence codes: IBA biological aspect of ancestor; IEA electronic annotation

Genes annotated directly (1):
- KCTD10 (potassium channel tetramerization domain containing 10): involved in, IBA

Genes annotated directly: involved in, IEA (7):
- ARHGAP30 (Rho GTPase activating protein 30)
- CHORDC1 (cysteine and histidine rich domain containing 1)
- CUL3 (cullin 3)
- DLC1 (DLC1 Rho GTPase activating protein)
- FLCN (folliculin)
- HEG1 (heart development protein with EGF like domains 1)
- KANK1 (KN motif and ankyrin repeat domains 1)

Genes annotated directly: involved in, IBA; IEA (5):
RASIP1, SCAI, CCDC125, TNFAIP1, KCTD13
